Organism: Homo sapiens
Source: Harmonizome dataset DisGeNET Gene-Phenotype Associations
Set type: phenotype
Association: gene-phenotype associations curated from genetic association studies
Measurement: genetic association by data aggregation from genome-wide association and other genetic association studies

Genes (7):
AGR2, CADM2, DRD2, DSG1, NSG2, PAX3, TRIB3

Gene list: Processing Speed
Link: https://www.disgenet.org/browser/0/1/0/C0582591
